Module: TBA (M32.6)
Species: Homo sapiens
Database: Blood transcription modules (Li and others, 2014)

Genes (13):
PPP2R1A, CPNE1, CDC37, HGS, TGFB1, PSMD3, HMG20B, MLF2, DNM2, PKN1, AKT1, AP2M1, NUCB1
